Organism: Mus musculus
Source: CellMarker 2.0
Tissue: Myocardium
Condition: normal

Marker genes (2):
- Cd163 (CD163 antigen): experiment (PMID 35132957)
- Folr2 (folate receptor beta): experiment (PMID 35132957)

Cell type: M2 macrophage, Myocardium
Cell Ontology: CL:0000890
Papers: Cardiac macrophages regulate isoproterenol-induced Takotsubo-like cardiomyopathy. JCI insight 2022 (PMID 35132957)
